Disease: progressive cavitating leukoencephalopathy
Species: Homo sapiens
Database: GenCC gene-disease validity submissions
Identifier: MONDO:0015349

Genes (1):
- NDUFV2 (NADH:ubiquinone oxidoreductase core subunit V2): supportive (autosomal recessive, Orphanet) PMID:33811136
